SCLT1 (Homo sapiens): relations recorded in MSigDB transcription factor motif sets

SCLT1 has its expression controlled by CREB1; LEF1; MTF1; NF1; SP1.